# TEAD1 (TEA domain transcription factor 1) (part 2 of 7)

Organism: Homo sapiens
Source: GTRD 20.06
Method: at least one ChIP-seq meta-cluster of the factor in the promoter, -1000 to +100 bp from the transcription start site

Bound genes, continued:
TMC5, SPDL1, STAG3L3, ENSG00000271173, ZNF860, H4C7, ARMC12, PLK2, MAN1A2, RBBP8, TBC1D10A, AC009269.3, LARP7, ILF3-DT, CAPN1, NFE2L3, ENG, FAM184A, PDZPH1P, TPRG1L, ZNF385D-AS2, NEU4, OR51E2, DHRS13, SCAMP1,
AC010387.1, AC108002.1, VRK2, RPS2P10, NFE2L1, MANEAL, ENSG00000257341, ENSG00000188459, GHITM, LOC124900414, MCM9, IDH1-AS1, CCDC80, CORO1C, ZBTB20-AS1, PSD3, PRRT2, ENSG00000240524, RPS20, MSGN1, MIR6790, AC010271.2, ENSG00000237042, DENND11, ENSG00000269533,
CAB39, AKAP9, ENSG00000279689, SYTL1, FCN3, LINC01767, IL20RA, ENSG00000225138, ZNF575, KLHL21, CTSE, ENSG00000273272, ENSG00000227959, RRP7BP, SLC12A4, ENSG00000225638, USP5, DPH3, YWHAH, DGCR8, SNHG3, CDC42P1, MOB1A, AP4E1, ATG5,
AL162231.2, UBR3, COG5, HMGB3P22, CREB3L4, LOC105372705, DRC2, LINC02159, AC068724.1, ENSG00000233975, ANO6, LOC100507250, TEX264, BTBD3, IMMP2L, ENSG00000226352, ATAD3A, ENSG00000203761, MIR7845, RAPH1, CIAO1, AL357140.2, HIPK3, GIT1, ENSG00000280186,
MIR4512, AK7, KRTAP5-14P, ZNF839, ABHD16A, CSRP1-AS1, YIPF4, GATM, ETNPPL, LCIIAR, TOMM40L, ADPRM, KLF6, MHENCR, FAM174A-DT, EEF2K, BCL11A, MAPK10, DNAJC4, AKR1C4, ENSG00000280345, AC087388.1, RNU6-709P, AL603840.1, PRMT5-DT,
RN7SL30P, CDC25A, HEYL, ENSG00000250432, PALMD, LRRC45, AL353651.1, IK, ENSG00000280904, ING5, REL, PLCH1, PRKN, SMLR1, SMUG1, IGDCC4, NDUFB8P1, CDC73, EOGT, GGA3, LMTK3, RAB7B, PPM1J, DHX33, RBM15,
ENSG00000254286, MIR550A1, PWP1, SLC12A1, ZNF646, ARMCX6, MT-TD, UAP1, TMEM219, ENSG00000258114, GTSE1-DT, MDH2, VOPP1, LOC107986163, KCNIP2-AS1, NAT9, AC027796.1, PUS1, AC103724.3, LOC124902280, RSRC2, LOC115308161, ENSG00000196741, ENSG00000249216, DENND5A,
CASS4, MAPK8IP1, ENSG00000213204, RNA5SP74, BMS1, INCENP, IMPDH1, AC110285.5, NFYC, HMCN1, KRT14, RNVU1-7, SNORD114-21, NCKAP5L, IL5, AKT2, ZNF546, IGFBP7-AS1, IFIT3, ENSG00000233780, CYP1D1P, SNORD46, AC103843.1, AIDA, PPP4R3B,
SVOPL, KCNN4, AL513523.3, DSN1, LOC100422300, RNU1-148P, ENSG00000233483, SRARP, MOV10L1, TSPAN1, LINC01844, ENSG00000230832, ARL4A, NOX4P1, TMEM127, TCHH, PCNX4-DT, STARD3NL, CRYBG1, MRPL35, MCAT, HERC4, AL161729.1, USP34, LINC01960,
RPS3A, MSANTD2, ENSG00000237655, ZNF768, PAMR1, GAS2L2, FRG1CP, DOCK4, AL158801.3, SYDE2, LCMT2, DSP-AS1, RNU6-1281P, DEPDC1-AS2, RAVER2, ARVCF, MIR4289, ENSG00000283663, ENSG00000236269, GATAD2A, METTL3, NUFIP1, PRKRA, AC010761.3, ARF5,
P2RX5-TAX1BP3, NEK6, STX17, ZNF281, USP40, NEK1, SLC17A1, ENSG00000237436, GUCD1, ENSG00000261220, ENSG00000234680, PGAM1P11, XIAP, CPOX, AC009403.2, ARL14, ENSG00000245552, CD70, AMPD1, CITED4, STK36, TPD52, ZNF774, ENSG00000281348, REV3L,
ADAMTS17, RNF10, P2RX7, ZFC3H1, ITGA2B, PDE1C, CACNA1D, ENSG00000271697, FZD6, TMEM135, RASD1, AL355310.1, UBE3C, ARMC10, GFPT2, ENSG00000243832, KRTAP3-2, RN7SL513P, ENSG00000271269, OR13C6P, PDE7B-AS1, BPNT1, NAXE, ARID3A, SCG2,
DHX29, DUS4L, SLX9, PRNP, LAMP2, ARHGEF9, DGKQ, ENSG00000267194, LINC01778, ENSG00000267174, AFMID, PILRB, EFCAB7, HAUS1, ATF7IP2, ARHGEF7, PLPP6, TNKS2-DT, CA5B, ENSG00000254893, LOC105373953, SNORD24, AC106028.4, HSPB9, CHCHD4,
ENSG00000272692, CHMP4B, ENSG00000255552, FYRD1, GOLGA8B, ENSG00000231802, UQCRC1, ERAL1, ERICH4, ATXN2-AS, ENSG00000255198, TNFRSF9, ENSG00000267120, LDB3, MICAL2, LY75-CD302, GPS2, ANKRD50, MCRIP2, SCARA5, TSSK6, ENSG00000280211, RPS14, BORCS7, ENSG00000251685,
NUCLEOLIN, SRP9, AC005323.1, CRTAM, ME2, FAF2, SPAG16, ENSG00000203362, SNRPB2, TYSND1, TMEM200A, FADS1, CNTLN, AC026202.3, AL031848.1, ENSG00000272721, RPL18AP14, SNORD114-28, PLEKHG4, PCM1, ZNF517, COX7A1, LETM2, ENSG00000240063, MMP20,
CERCAM, CEP63, TRMT2A, UQCRFS1-DT, TBCB, LINC01359, TBX21, MEPCE, DARS1, ARLNC1, SCN1A, PIGU, NAA15, CA13, NLGN2, WASHC3, TGFB1I1, IKBKB, ENSG00000233656, LINC00933, TOMM20, ENSG00000264538, AC008063.2, AC010913.1, SMARCAD1,
TFEB, IPO13, LRATD2, FBXO5, PLEKHF2, CCDC85A, JUND, NACA4P, HOXC6, JAKMIP2-AS1, NEDD8-MDP1, ECHDC3, BAALC, AC005180.2, AC022511.1, C2orf76, AL513165.1, ACTR3-AS1, NTN4, CTBS, RN7SL329P, PNKD, MCU, PTPRN, SH2B2,
LTBR, LOC100421259, ZNF79, SUSD4, AC135048.3, CA10, ENSG00000258197, TBC1D13, ENSG00000259467, METTL25B, SH2D6, NAV3, INPP5K, EBLN3P, KRT8, WDR75, IFT20, DELE1, BDNF, YPEL3-DT, RNU6-1013P, RNF123, L3HYPDH, ZNF696, HOXC9,
SLC10A1, RENBP, MIR30A, C1orf105, MFSD12, ENSG00000256292, ENSG00000223774, AL139161.1, PALS2, ENSG00000262708, VTRNA2-1, GTF2IRD2B, DLX2-DT, KLF13, DAB2, TESC, AC009950.1, ADGRB1, ZNF34, ENSG00000275942, AC092265.1, HAS2, ZBTB40, ENSG00000255267, ZNF497,
LOC124900375, STOM, TPM1, FAM169A, ZNF341-AS1, PIN1, ZNF37BP, AHDC1, FBXO11, TMEM131, NOL10, SETD1A, JARID2, EXOC7, AL583722.2, SYCE1L, ATP6V1G2, PLEKHG5, RPA1, TMEM132E, EXOSC8, E2F2, TRMT61A, MICU2, LINC02774,
CTSS, NREP, FAABTP, WRAP53, CEP164, GPR137C, FBXW5, RCC2-AS1, LOC124904580, PLCD4, SEC22A, FZD2, ULBP3, STAM, ENSG00000229046, STARD9, ALDH3A1, MT-ND3, IL17RB, WIPI2, MTHFD2L, PREB, CTTN, PKHD1L1, PPP1R27,
LINC00513, TRAP1, RBM24, C1orf116, IGSF8, MIR200B, SNHG25, MBD1, LIG3, COQ9, ZNF22-AS1, LINC01115, TRIM41, FUBP3, ZNF569, PDE1A, TINAGL1, INTS2, ENSG00000236146, TICAM1, LGALS8-AS1, CADM2, AC121338.2, ECI1, TASOR,
RPL9P32, KDF1, AC004492.1, RAPGEF3, MAPK15, EMILIN1, ENSG00000261717, BIN2, KRT83, PAM16, ULBP1, ARSF, ENSG00000280400, NME4, GOLGA6L17P, C6orf15, FEM1B, SAXO1, SYNDIG1, PIP5K1A, MNX1, CPNE3, LOC124903629, RAP2C-AS1, PPP1R12A-AS1,
NOL9, AL022315.1, BTBD7, ENSG00000126861, ENSG00000259595, SQSTM1, ZNF7, BOLA3, GGA1, TAT, ENSG00000235586, TNRC6C, ST6GALNAC6, PRMT7, GGCT, PDP1, GREB1L, CCNC, RAB31, ALDH16A1, ZSCAN16-AS1, PCGF1, APBA3, LETMD1, MYPN,
PIGX, DET1, NANOS1, LOC105370777, ENSG00000229211, LMNB2, ENSG00000267642, ENSG00000261635, CAP1, PCDH1, AC020661.2, OSMR, CFAP119, ST7-OT4, POM121C, STMND1, ENSG00000266913, LRIG2-DT, EAF1, TNIK, AC003102.1, ENSG00000229970, LOC124904039, SLC27A4, PREX2,
CCT8, FAM222B, LINC02882, STT3B, EMB, UQCRC2, LINC00216, LMBRD1, AC010336.3, CHRNB1, SARNP, TRNP1, ITGB8, FAM219B, ENSG00000279581, HEXD, GTF3C1, HCST, MED28-DT, TAF7, TNK2, ENSG00000264920, UTP18, UBA1, WARS1,
NR2E3, EXOC6B, SRPRB, ENSG00000220412, AC005329.3, CHADL, LINC01356, SDR16C5, SYT5, MIR3678, JRKL, DTYMK, AC004854.2, NR2F6, MBD3L1, JAG1, ZNHIT2, GPANK1, ENSG00000273167, SENP1, KPNA4, LOC124903667, SOX15, METAP1, KDM6A,
SLC39A4, CROT, NFIA-AS1, DNASE1L1, ENSG00000261574, MIR324, EIF3D, GBP1P1, EDA2R, IL9RP6, SUGT1P3, H2AC15, ENSG00000249819, CFHR5, LINC00904, GALNT9, BUB1, LINC02361, APPBP2, LOC105374780, SLC26A7, CNNM2, ENSG00000248161, CARM1, PSORS1C2,
LDLR, ENSG00000267532, KRT223P, CAVIN2, GRINA, MED29, LCK, XRCC5, SLC7A15P, IFIT1, USP45, TWSG1-DT, DZIP1L, MT1IP, ENSG00000267858, NOC3L, SPICE1, S100A12, RNA5SP146, CFL1, PCK1, APOA1, ENSG00000233367, FLJ30679, ZFP36,
ELL3, INTS11, FHIP1A, ENSG00000234265, PRADC1, RPL23AP21, ASH1L, FGD4, TRAPPC13, RNU1-47P, AC022706.1, KRTAP22-1, POTEF, AL008635.1, AC005746.3, CCDC134, SERTAD1, ENSG00000260806, LINC01111, ENSG00000224167, ENSG00000215067, BBS1, GP2, TOR1AIP1, DNAH8,
ENSG00000273049, LOC100128362, NUBP1, CDK2, MIS18BP1, SNRPA1-DT, SCN4A, FBRSL1, CCSER1, REXO1, FTSJ1, RCOR1, MZT2B, ENSG00000267299, TCAF1, MAPK6-DT, INPP4A, ENSG00000270332, LOC105377329, PBRM1, ENSG00000268266, MFRP, MIR574, SYT4, MAGEA11,
ENSG00000231988, GTF2F2, BNIP2, LOC124900229, MKRN3, RPS10, AL356652.1, GLI4, SMYD2, CD44-DT, AC074032.1, UBE2E2-DT, AC073257.1, CFAP36, C15orf40, AC010280.1, ENSG00000234695, RHOJ, ITK, GPA33, MIR4672, ENSG00000124224, KAT8, LOC124906209, TRMT11,
ELOVL3, NSUN5, OGFOD2, ENSG00000267760, LAMB3, ABCC3, ENSG00000263368, WDR53, NPHP3-AS1, LOC101928708, FAM204A, AL109945.1, TIPE1, DHCR7-DT, RAE1, RPS9, RNU6ATAC, STYXL1, MTCO3P47, BORCS8, GSTA5, LOC105375070, TSHR, LEMD2, AL023806.1,
CCDC184, ZNF597, RPL7AP80, COPS8, AP001107.5, MED18, MIR4733HG, ENSG00000266943, GCNT1, WFDC13, MORC4, TBC1D22B, C5orf34, AC135050.4, ENSG00000230337, TMEM222, ENSG00000272865, UBE2A, MIR194-2HG, KLHL20, LSM7, SLC16A13, FAM78A, COL18A1-AS2, DUSP6,
TGDS, LINC02958, AL590714.1, ENSG00000278852, RGS1, NR1H4, ENSG00000255672, ANKRD17-DT, EIF1AD, ENSG00000280032, CDIP1, ZNF687-AS1, RNU5F-8P, MIR4317, C11orf68, CCDC78, AZGP1P1, TMEM182, ANKRD13B, RNU4ATAC18P, TP53, OR2AE1, GJA3, ENSG00000273734, SAA2,
ZNF41, NKAPD1, AC010834.1, LOC101927769, MIR3153, LINC02502, H3-3A, ZNF789, LOC100129847, FAM107A, KDM3B, ENSG00000267416, AL353803.5, TAS1R1, TMUB2, CCDC9, AL109763.1, PLEKHG6, EIF4A2, KDELR1, ENSG00000236519, MTA1-DT, ENSG00000227589, BABAM1, H3P33,
ATP5PF, ENSG00000169084, HAGLR, SLC30A6, SDCCAG8, STK24, CT62, ATAD2B, ZHX2, AC108482.1, LINC00113, SPIRE2, YWHAQ, MAP3K1, AMOTL2, ABITRAM, SRCAP-AS1, ENSG00000264116, RPL9P16, HACE1, ENSG00000255513, AL512604.3, HIPK1-AS1, AL121761.1, CCDC74B,
HLA-DOB, TSEN15, ASB5, MBTPS2, ARSJ, OSBPL8, WIZ, AQP1, PSMD12, ENSG00000254027, BBS5, TRPC7, GTF2IRD1P1, RUFY1, ENSG00000270316, LRRC61, TBX20, AC007950.2, PERM1, UQCC3, ARHGEF40, PEA15, KCNJ11, ENSG00000232202, LINC02028,
USP30, AC005618.3, PIBF1, ENSG00000280037, LOC101928053, BUD31, ENSG00000251285, ENSG00000233797, LOC105371129, RASGRP3, TMEM190, VAX2, AL590867.1, ZNF778, DNPEP-AS1, ZSCAN30, CSF2RA, MIR550A2, PPIP5K2, OARD1, VRK3, CTPS1, MIR5708, LINC02569, ZNF567,
ENSG00000237550, HTT-AS, SLC9A6, SSRP1, ENSG00000279576, RNASEK, ENSG00000258285, KRAS, ZBTB3, AC010761.1, AC024575.1, IRAK1, SCLT1, SH3PXD2B, COMMD3, ANAPC16, WEE1, ENSG00000244480, GNPAT, PATJ, OLFM1, CARHSP1-DT, AC079414.1, CDRT15P3, AC093734.1,
AP002008.1, GLUD1P2, SMCO4, ENSG00000218363, ENSG00000246334, CSNK2A2, SCGB2B2, SPOCK2, LRRC36, KLF4, SLMAP, NLK, ISL2, VPS26C, ENSG00000256155, FAM53A, TMEM165, AC116337.3, IMP4, ZNF33B, ENSG00000267239, PLCL1, AP003680.1, MIR4482, YKT6,
C18orf54, MGST1, AC018511.1, RAPGEF5, SMCO1, DZIP3, ENSG00000230658, CNGA4, GCC2, HEXA, DUS2, ENSG00000265451, SLX4IP, TMEM154, CCDC81, RNU6-1276P, ENSG00000228624, PLA2G15, POLA2, AL121759.2, SLC35E1, RPL36AP21, ZNF181, ETFA, TEX12,
AC006967.3, ZNF346, MAST4, RABGGTB, SLPI, ZNF701, ALG1, TIMELESS, ENSG00000283156, MRPL34, EIF5A, TIPIN, RNA5SP111, ENSG00000275001, GNG7, ENSG00000279886, SPMIP3P1, ENTREP2, TRIAP1, SIKE1, RSPH6A, TTLL13, CYP26B1, THUMPD1, ENSG00000228261,
AKAP1-DT, TAGAP-AS1, AL592295.4, SLC25A18, ENSG00000259054, ST13P4, HSPE1, CD59, TMEM59, AL390195.2, ENSG00000219993, SORBS3, LOC124905134, RNU7-70P, CDH18, EPM2AIP1, NEGR1, GNA11, RILPL1, N4BP2L1, CHST3, PRICKLE2-AS3, IDUA, ENSG00000273432, TXNDC11,
ENSG00000250599, BCL2A1, ZSCAN20, ZNFX1, CD2AP, SCRN2, TCP10L, GCNT2, PIK3R2, LANCL2, ENSG00000229325, CA5BP1, ZWILCH, DORIP1, CDKL5, OAZ1, NSUN2, AC108134.2, PPFIBP2, ARHGAP11B-DT, PPP3CC, BLOC1S6, CEP95, LOC100421257, UBE2M,
TRUB1, AC136475.4, CLPSL1, RNU6-451P, ZCRB1, HINT3, PODXL, LGI1, MIR548AJ1, R3HDM4, C1orf159, AFG1L, TUBB8P6, BCR, PNPLA6, TMEM181, AP001107.3, LOC105371062, CD22, NABP1, RANBP10, B3GNT4, UBAP2L, NRP2, BHLHE40,
BLOC1S3, AC084125.4, RNU6-1327P, ZNF407, OSGEP, ENSG00000279901, ENSG00000262001, ENSG00000223797, ATG101, KLHL17, RGMB-AS1, AC010336.2, RECQL4, ENSG00000275839, AC078962.3, EID2B, ADAM15, ABCA11P, AC079447.1, ZNF704, SSBP3, CST9LP2, ENSG00000279212, FASTKD1, PIK3R3,
ITGA2, LINC01864, GCSH, AC090971.5, C8orf58, ENSG00000231675, H4C13, STPG4, TSNARE1, SQLE, VPS29, ENSG00000233405, IQCN, PIP4K2B, FILIP1, NCAPH, SNORD18A, IGDCC3, THOC6, MIR3142HG, SPARC, SLC19A3, MRPS31P5, ENSG00000279259, TFPT,
PPM1K-DT, TMUB1, LCLAT1, ENSG00000174840, RASGRP4, ENSG00000280139, PAOX, PRIM2, RPS6KA2-IT1, FKBPL, CRYZ, ENSG00000169093, QPCTL, GAS6-DT, P2RY6, ENSG00000259319, GOLGA4-AS1, LOC101927269, FAM21EP, GORASP1, SCAT8, TOMM7, SSU72-AS1, TRIM6, MIR3659HG,
PGAP4, ENSG00000224157, CYP27B1, ENSG00000263873, SLC25A35, ENSG00000130703, RFC5, SNHG33, POLE4, PADI4, ENSG00000258384, BYSL, AC008764.5, LOC105375635, AP1M2, MIRLET7IHG, ZNF30, LOC105377155, TUBGCP2, PPP1R9A, RNU2-63P, LMNA, JADE2, HDAC11-AS1, STEAP2,
SFT2D2, TMEM14B, TAGLN, SYCP2L, GNB2, ENSG00000255145, RGS7, ENSG00000224128, BPIFA4P, AC117386.2, COX19, STAB2, ENSG00000259702, HPRT1, DICER1, LINC02535, NALCN, NDFIP2, KDM4D, AL589765.6, ENSG00000255703, RAB25, ENSG00000243479, LTV1, BARX1,
SLC38A10, PERP, AL353803.4, ELN-AS1, SYNC, GAB2, ARFGEF2, ENSG00000251357, ENSG00000236386, RHBDF1, ENSG00000273062, MIR4292, RANBP2, COMMD1, RANBP3, C11orf65, MAPK3, MAP1LC3B2, RFX8, PDE7A, ENSG00000267656, AC011753.2, APOBEC3D, RUVBL1, SAP30-DT,
LINC02008, ZNF81, AC021016.3, SORD, CIMIP5, ENSG00000242444, SLC34A2, TLR10, LINC02880, ENSG00000253930, ENSG00000249727, CYFIP2, SNRPB, DNAI1, TAF9, HAVCR2, MIR4425, AKAP2, CLPB, LOC124900339, RIMKLB, NCF4, MFAP3, ENSG00000280890, RPS13,
AC137630.3, DOK7, POLR1H, FAM156A, CRTAP, STIL, LOC101928782, ENSG00000229694, PTP4A2, ARHGAP22, CFAP96, BEND5, LRFN1, GPR55, SLCO5A1-AS1, ENSG00000269998, MYH9-DT, PDLIM1, ENSG00000241661, ENSG00000229473, ATG4C, VANGL2, INPP1, LOC124904890, MT-TE,
PRDM10-DT, AL161421.1, TPD52L1, LINC02985, TMEM147-AS1, NACC1, ERN1, PPP2R5D, LY6E, LILRB4, ENSG00000255270, PREX1, HSD17B10, VIPR2, KLHL26, ENSG00000279663, MIR1915, OXR1, ENSG00000230300, MIR4673, NUP188, HNF1A, LYPD6B, PLEKHA4, SRFBP1,
FAM151B-DT, VWA7, ARB2A, MRPL36, MC3R, ENSG00000279200, UPK2, ENSG00000232161, ODF2, GALK2, ENSG00000277583, TCF3, SPTLC3, CYP2U1, RSF1, EIF4E, RPS18, PDCD10, LOC105379109, HMGB1P7, IGFL2-AS1, CD101-AS1, LAMC2, F13B, VCF1,
ENSG00000277502, CRCP, HPCA, ENSG00000281325, ENSG00000205534, LNCOG, ENSG00000241098, TSLIG3B, KLHL8, ANKRD34A, ENSG00000279040, EVI5, ORC4, RPL31P43, AC090607.5, ENSG00000237166, CCDC162P, HHLA2, SACK1G, ABTB2, ACSM1, BNIP1, ERF, TZMP1, NECTIN1,
C5AR2, NDUFA6, GMEB2, NIPAL2, ENSG00000255958, CRYAB, HADHB, FASTKD3, ZNF362, CES2, LINC01291, ZNF343, TTC39A, NR4A1, GBP2, AC016526.4, CCNP, CCDC15, RPN2, ZBTB42, FBXO16, ENSG00000257800, TMEM106A, TRBV12-2, GLRX5,
NOL12, ENSG00000280440, NIT2, CHCHD5, ENSG00000218902, ABHD14A-ACY1, CBFA2T3, ATP5MF-PTCD1, BCCIP, ENSG00000236053, MMS19, RNU6-430P, MIR7-3, MAGOH, RPS6P22, MEIS1, ELAPOR1, RNU6-784P, AC009720.1, NOP2, ZNF614, AC103591.3, RPL23AP82, ADAM17, ENSG00000279401,
ENSG00000266885, AL132642.1, AMIGO2, LOC101929488, SYT12, ENSG00000275944, ATN1, ENSG00000225885, ACSL3, CDH1, ENSG00000235595, DAXX, CTNNA1, PIGZ, ZFPM1-AS1, TMEM82, PRANCR, AC073508.3, LRRTM3, ENSG00000226912, MIR933, BRWD1, ZMYND8, CXCL12, TAF6,
ENSG00000231170, AC006037.1, SPACA5, KRT8P22, NDUFB2-AS1, CNKSR3, HTR3E, SLC23A1, ENSG00000267477, SLAIN2, ENSG00000176933, STX2, ENSG00000280087, ENSG00000272980, RN7SL653P, METAP2, ZNF354A, ENSG00000272410, CPNE4, MRPS14, PROM1, RNU6-929P, SIAH2, GRM8-AS1, TAB2,
ENTREP1, ATP6V0B, ZNF350, EPHX3, FYN, TBX4, ENSG00000268186, RNU6-490P, AC006116.7, LINC02577, AIF1L, MTG2, TRIM33, TRIM28, ENSG00000259459, ACTB, ZFTRAF1, ZNF398, U47924.2, ENSG00000258993, ENSG00000250247, WDR19, CETN2, PPP1R13L, GSTM4,
ENSG00000253125, SCARA3, SMTN, OSGIN2, ATP1A1, LINC02803, MSR1, CGGBP1, MRPL38, PRRT4, ENSG00000224555, RPS12, MRPL45, NOSTRIN, LUC7L2, ENSG00000280311, MIR589, HAPSTR1, ABCG4, HEBP1, SUPT5H, LINC02268, PYGO2, UPF3A, BAHD1,
ZNF844, RFK, CXXC1, AC008738.5, SAA2-SAA4, ANO8, CENATAC, ENSG00000228801, MIR4643, ENSG00000256879, MTSS1, XIRP2, ENSG00000277830, ENSG00000245468, BCDIN3D, RNA5SP115, IFITM10, ARHGAP10, SORD2P, GOLGA1, ENSG00000240050, A1CF, DTX1, TPM4, HLCS-AS1,
PPIL3, CLDN7, TNFRSF10A-DT, GPX1, FSCN1, AC010997.2, TLK2P2, STAU2-AS1, ENSG00000266256, HS3ST1, NOTCH1, CLNS1A, LOC100996696, ENSG00000269749, YIPF3, HELZ2, CASC18, PLAC9, AIMP2, DPYSL3, TMPRSS7, ENSG00000234001, ENSG00000261759, RPSAP31, ARPP21-AS1,
PLAT, AC069023.1, ADAM8, MUS81, SMURF2, TNFRSF6B, CRELD1, MLEC, ZNF615, AC074286.1, LOC101928008, EME2, FYCO1, LSMEM2, DPYSL2, ZNF790, ZNF263, GCK, PURA, AC003101.2, HS3ST2, PCED1A, C1QTNF1-AS1, WASHC5, LINC01820,
CDK2AP1, SDAD1P1, ENSG00000197099, RPL27P11, WARS1P1, EXTL2, SPIN1, ATP5ME, SPIN2B, ALMS1P1, SNRNP40, ENSG00000276576, MSH3, STAG1-DT, LOC105375992, AGAP1-IT1, ZNF609, CREBRF, CCNYL2, NAB1, TBPL2, ZFP2, ENSG00000230515, TEX53, LOC124909401,
KMT5A, MBD6, AL049594.1, ENSG00000278388, PELATON, AL596094.1, EIF1, KLHL2, EEF1E1, STARD7, FAM20C, AC009088.3, TM9SF1, SNORA71D, RNF32-DT, H3C12, FABP5, SRRM2-AS1, ENSG00000255427, AC025259.1, AL358473.1, DSP, POU2F1, METTL16, MAP4K5,
MIR3683, ENSG00000234967, GRIA1, MTRF1, TIA1, LOC124904642, GLDC, NADK2, ENSG00000278999, ENSG00000205424, AC134312.4, ENSG00000228407, CHAC1, MINPP1, ENSG00000253603, DUSP10, AC004839.2, ZNF83, UBAP1L, LOC101927727, ARMC8, GCC2-AS1, CIMAP1B, AC090206.1, ROMO1,
CYB5R4, MPRIP, DGCR6L, SFXN4, MRPL48, ENSG00000266155, CRBN, KDM7A, MFF-DT, AC092546.1, THBD, CHKB-CPT1B, CENPN, PRPF38A, PARS2, OR2N1P, VTCN1, NQO1, ENSG00000214369, RNU5E-10P, HSD3B7, CD47, KLHL30, CSNK1A1P1, PRRT1,
UBL7-DT, NRSN2-AS1, ENSG00000258774, HMGCL, ZNF174, EML2, FKBP14, ENSG00000275630, SMPDL3B, RNU6-1324P, A2M-AS1, ENSG00000231699, LRIG1, AL357033.3, ING1, NSRP1, B4GALNT4, CLTCL1, G6PC1, ITGAE, LOC124904686, PYURF, ENSG00000274874, E2F6, PRKRIP1,
ARF4, TMOD4, XKR9, LOC100130357, MIR199A1, ZNF2, NDST1, NELFCD, EGOT, MYL12A, SPRED1, ENSG00000258311, ZNF529-AS1, CCDC192, CARD8, VPS26A, GPHN, CCNO, ENSG00000231196, ENSG00000259474, CRHR1, DDX39A, RPS2P46, AL360012.1, RNF6,
FOXK2, ENSG00000232281, ENSG00000234678, RPE, ENSG00000279268, CEP76, ENSG00000258224, ENSG00000255104, TCIRG1, ENSG00000272647, ENSG00000248092, B3GALT5-AS1, ATOSA, PTPN4, DVL2, AC040904.1, ADAT1, ATP9B, SRD5A3-AS1, SMG1P5, MTRFR, SOX2-OT, SKIC2, AL359317.1, ENSG00000260239,
ENSG00000260173, VAC14, PYCR3, LMX1B, ENSG00000276189, ENSG00000281676, ALG3, ACVR2A, AC008121.2, AKR1C3, ENSG00000249763, PRR12, ICAM3, AC013394.1, PAQR9-AS1, MARCKSL1, ZNRF2, NAPEPLD, VTRNA1-1, AC245884.1, SRSF10, LOC124904332, DBF4, QDPR, LOC127814295,
HLA-DRB5, TAF11, AC123595.2, PEX2, AZI2, DGKG, ABCA3, KATNA1, FANCB, AAR2, MEF2C-AS2, FBXO9, PAPSS1, DENND3, LINC02674, ENSG00000247199, AC084116.1, ENSG00000239969, ABCC10, GSTK1, ZNF823, ENSG00000239828, COX6A1, CRPPA-AS1, ENSG00000283563,
MT-TP, RPL13AP20, ENSG00000236807, SLFN12, ISLR2, SIGLEC1, POFUT2, KAAG1, TIAM2, MTREX, AC114401.1, PDGFA-DT, AC004637.1, LINC00562, ROBO3, NUCB2, LOC105370532, LYPD5, KIRREL3, NOVA2, RNU6-864P, ENSG00000280426, RFX3, RAP1GAP2, ISOC2,
ENSG00000244627, EEF1B2, ACTL6B, ENSG00000228076, SHPRH, ZNF668, ECD, C1S, CCDC9B, PGM5P2, FBXO32, MIR300, THAP10, ENSG00000258463, ENSG00000253852, ENSG00000198106, STRADA, XPO1, LOC100288073, FH, AC091544.4, OGFR-AS1, AP000347.2, AC021594.2, ZNF536,
AC003988.1, AC009120.5, SKA1, RNA5SP158, ZNF837, NOC2L, ENSG00000280187, CHMP1B, PHF8, SCUBE1, ATRN, SRD5A1, TVP23B, ENSG00000251003, ENSG00000269145, ZNF644, PLEKHG2, IRAG1, SWI5, RPP38-DT, RNF216, WFDC21P, THAP9-AS1, SLC2A2, KHK,
KLF3, ZNF285, IZUMO4, ZNF821, AP5Z1, MAPK8IP2, RNVU1-22, BRD1, GIGYF1, PPP1R42, GPBP1, PRCD, HSPA1L, KCNN3, DTNA-AS1, ENSG00000272896, INPP5D, TACC3, LZTS2, BRAT1, FZR1, ASB9, LMO7, MIB2, JRK,
AC022098.2, ENSG00000268107, ADCY4, SEC61G-DT, ENSG00000267570, TM4SF1, HPF1, ENSG00000259315, CEP192P1, DNM1L, STK3, HAAO, ENPP3, SNORA38, C4orf51, AL022328.1, CSKMT, AC001226.1, NPLOC4, DNAJC16, DKKL1, EMD, AC234772.2, IL12A, AC005609.5,
UBE2F-SCLY, HPCAL1, TSPO2, BRI3, MRTFB, RUMY4, SPATS2L, KGD4, HIGD2A, MCAM, EIF2B3, PGK1, PSME2P3, MPP4, CYREN, GPR85, LOC105370969, PAK4, ENSG00000249540, NPY5R, ENSG00000224093, VPS53, ENSG00000275468, TMEM184B, WNT10B,
DDIT4-AS1, MROH8, WDR18, RAB21, KARS1, ENSG00000283321, SMAGP, SLC22A16, MARS2, STYX, ICMT-DT, ENSG00000254635, CROCC, COTL1, PRDM1, ENSG00000235354, SMG7-AS1, TMSB4X, ZNF48, LINC00479, DBT, ENSG00000280303, IQCJ, PARVA, EPS15-AS1,
ENSG00000250257, RRAGD, AARS1, LRP6, ZNF329, CLOCK, ZNF852, RPS16P4, MIS18A, C6orf62, COA7, ZNF268, AC010504.1, GABARAP, MTERF3, MED30, TSKU, CYP3A43, ENSG00000259300, RN7SKP38, TMEM51-AS1, PPP1R12B, RNA5SP487, RNU6-1238P, CLK2,
DMWD, COPS7A, DCTD, ADRB3, FAM110A, DNAJB1, SEC23IP, RN7SL3, CLPTM1L, BPIFB9P, AKR1A1, H2AC9P, AP004609.1, ORMDL1, AC008635.1, TNFAIP3, CASP2, KCMF1, PRKAG1, COG6, PHF12, MIR6853, INTS14, SHFL, LRRC59,
SELENOI, ZBTB44, DNAH14, RBBP9, DDX10, GSX1, NSUN4, YARS2, CCNB3, UBAP1, MIER1, NUDT5, ANXA2R, FIMP1, SLC25A10, RNU6-1016P, ABHD5, STAG3L5P, AL451085.1, AC092112.1, AC025262.1, WRN, CHPF2, ENSG00000106540, TFIP11,
FBXO30, METTL14, C11orf98, ENSG00000242816, RNF152, IL4I1, USP31, USP8P1, LINC01586, POLR1A, HCG25, RNF4, ENSG00000232121, ENSG00000278987, SEC61A1, CDKN1B, CISD2, GAR1, ENSG00000278965, KMT2A, ENSG00000271980, HSPH1, GRHL3, KBTBD3, FLT3,
VBP1, ATP10D, S100A4, ATP5MC3, LNPEP, AP000432.1, ENSG00000226055, ZDHHC3, CENPC, RMRP, NCDN, H2BC5, ENSG00000277349, HMBS, AC022098.4, UTP11, RASSF7, LOC101927609, SLC60A2, TTLL1, DDI2, TRAPPC1, LINC02620, ZDHHC8, TMEM60,
FRMD8, ERVMER34-1, USP20, LIME1, HLF, NDUFS3, IRAK1BP1, ENSG00000243024, PRRC2A, MNT, PHACTR1, SLC35A2, HCG18, CASD1, MIR155HG, NCOA2, CEP250, SMPD1, CLN3, HMGA2-AS1, ENSG00000230084, RN7SL382P, FZD4-DT, BCS1L, DIS3,
DERL1, MAPKAPK3, KIF12, CMPK1, ENSG00000259522, DLG4, OR7E14P, NXPH1, FANK1, SPINK5, IST1, ATXN7L3B, FRG1HP, VCF2, AC092807.3, ATP11B, STAG2, TRIM44, KCNJ13, NECAP1, SIX5, CKB, ENSG00000227307, ACP1, ENSG00000148362,
TSTD1, DEPDC5, CRTC1, ENSG00000283162, CHPT1, RNF24, DTNA, BOP1, MTBP, DHX35, ERH, ENSG00000225969, SCMH1, GCSAM, PKNOX1, AC138512.1, ZNF564, AVL9, CUL9, EPB41L4A, EEF1A1P23, ENTREP3, MAP6D1, ENSG00000264187, LMNTD2,
C4BPB, AL360268.1, ABCB11, ENSG00000268133, SERPINB8, RNU6-724P, MATCAP1, SH2D3A, ENSG00000266973, ENSG00000251437, RPL38, AGPAT4, AC100871.2, ENSG00000224669, HES4, AGBL5, ENSG00000254045, SLC9A3, XRN1, ENSG00000220347, CELSR2, MSH5, LEMD1, SARM1, HK1,
AL596247.1, HEXIM2-AS2, TSPAN4, ZNF385B, RN7SL443P, NNT, ENSG00000256514, SNORA73B, ZFR, AC006449.1, NOS2, OPRM1, MID1IP1, LAMC3, HCFC2, TMSB4XP4, BFAR, SNORD114-22, ENSG00000258527, PCBP4, SCAF8, CTSC, IFNK, MIR3651, ANKRD36C,
TXNDC9, LITAF, LOC100130587, ENSG00000260328, ENSG00000258790, MAPK8, AL157813.1, LOC101928894, NUSAP1, ENSG00000279075, CIPC, MDH1B, BST1, ENSG00000223804, DCLRE1B, ATP6V1G2-DDX39B, EARS2, KAT7, FRMD7, MEGF9, LENG1, CHMP2B, NKD1, AC073263.2, MIR5696,
ENSG00000212127, LINC01902, TMEM242, OPA3, GLIPR2, CA1, AL132857.1, PRKCZ-DT, ENSG00000203321, CXCL8, RXFP1, AC068196.1, COA8, MTRES1, KCTD16, TEX48, ACYP1, ZNF621, RNU6-468P, LINC01781, RNA5SP237, ID1, NKILA, TBL2, PDE4B,
LINC00869, TRAF3IP2, ENSG00000146147, ENSG00000244513, NHERF2, ENSG00000277468, GARRE1, EWSR1, HOXA5, AC130710.1, ENSG00000213888, IL17B, LINC01392, TMEM160, HDDC2, PPME1, TMEM125, MIR6735, SMC3, ENSG00000253893, KTN1-AS1, LINC02579, OTUB1, ENSG00000253242, FOXD3-AS1,
MIR27A, LINC02739, TRGJP2, MTUS1, ENSG00000279320, EIF2AK4, RNA5SP44, RNF157-AS1, DUSP5, CUTC, GNRHR2, ACACA, TRA2B, U2AF2, LOC105370103, SRC, KCNJ3, AGR2, Y_RNA, TBCEL, PBK, BORA, SPNS2, HGD, ENSG00000256632,
ENSG00000236208, NOX5, SAP30BP-AS1, RFC2, ATAD3B, RNU5E-1, MAST1, RPS6KC1, RAI14, PGPEP1, TST, NYX, VARS2, MESD, TWF2, NES, AL031665.2, AC012508.2, ENSG00000223508, RNU6-928P, UCHL3, CTPS2, ADD3-AS1, PDE7B, GLIS3,
MEGF8, LOC100131425, PET100, PHOSPHO2, KCNT2, ADGRF3, MYH7, RGS20, MT-RNR1, GASK1B-AS1, RPS14P6, NSUN6, SLCO5A1, ADPRH, ENSG00000242598, ZNF252P-AS1, EFCAB6, CENPL, TNFSF12, ATP6V1B1, LIX1L-AS1, ENSG00000212978, HCP5, TMEM109-DT, AC008738.6,
DENND4B, FMNL1, RPL10P1, PTGFR, ENSG00000258563, ENSG00000227543, AC016831.1, ENSG00000272554, PRKAB2, KATNBL1, ENSG00000279677, CYBRD1, ENSG00000258048, ENSG00000237499, ENSG00000230647, TMEM243, AC084809.1, RNF167, C11orf52, ENSG00000281010, RNA5SP492, TP53I11, ENSG00000256098, PRSS23, ATP11A-AS1,
PCDHB9, ENSG00000267144, NCOA3, SNORD16, FIGN, POLDIP2, MSANTD2-AS1, SPATA17, ASPHD1, ENSG00000176124, PEX19, WASH2P, MIR200C, CHKB, ETNK1, CALHM5, ZNF419, ENSG00000242770, SNX6, LMBR1, CYP51A1, ADI1, MAP1S, MSRB3, AC097641.2,
UBAC1, G3BP1, Z94721.1, ENTPD5, SLC6A7, AFF4-DT, SMCO3, POGLUT2, SBNO1, CDH22, ITGA9-AS1, CDC123, ENSG00000271938, AC114550.2, FAM86B3P, ENTPD1-AS1, ATP5F1C, ENSG00000239523, ENSG00000283196, ASS1, TMED7, ZNHIT3, FABP3, WAPL-DT, AC007991.3,
ZNF277, JUP, TOR3A, ANXA2, PTCHD1, STK11IP, SH3KBP1, TRMT5, CNTROB, ETNK1-DT, ENSG00000181355, TLR6, DPH1, XPOT, FLCN, ENSG00000260493, THYN1, ALKBH3, CDKN2AIP, ACTR5, PCK2, AC025370.1, ZFAND6, GBP5, SLFN13,
AP1G1, AC025048.1, CAMK1G, MTND5P12, CHST11, AL392172.1, ACTR3B, HMCN2, ENSG00000269681, STX4, ENSG00000228360, EPPK1, IL11, BTN3A1, YPEL4, EPHA1, MEF2C-AS1, SF3B3, NTNG1, ASB15-AS1, ENSG00000261832, AC100793.2, AC079414.3, YLPM1, PCBD2,
OAS3, TARDBP, FBXW8, STXBP4, KCNK7, CKAP5, S100A1, AP001007.3, EIF3G, TSEN34, RNF215, RPL23A, SLC52A3, TESK1, AC092422.1, ZNF519, TBC1D8-AS1, F7, AHCY, ENSG00000229723, INHBA, HERC5, CCDC125, CREB3L2, ENSG00000251309,
ADGRE2, TOMM70, TIMM23, PGAM5, PTPRD, IPO8, APEH, STX5, ENSG00000260702, PDLIM4, ENSG00000266036, IL16, AC099811.5, RLIG1, UBA52, IGFBP7, APOL2, ENSG00000231304, LINC02901, ENSG00000214439, SCFD2, IL1RAPL2, LOC101928565, ANKZF1, RRP8,
SDHAP1, MIR4797, CBY1, TAF9B, MS4A3, ENSG00000267261, PCGF6, AL590822.1, ABCB8, CDC34, SUSD6, SLC38A6, AC006026.3, AC145423.3, PARL, AMD1, SLC25A38, SRSF3, MED17, LINC01411, LCTL, FABP5P3, ENSG00000264772, AL138899.1, SSH3,
POMP, FBXO15, MIR3190, GLYATL1-AS1, TXLNGY, ENSG00000280852, FLYWCH1, LSM14A, ESYT2, ENSG00000229087, TAP2, APBA2, BBS4, RPSAP52, ENSG00000280365, ENSG00000260657, TXN, ENSG00000260641, KPNA5, AC009495.1, ENSG00000182057, SOX9, ENSG00000232057, PAX8-AS1, BROX,
RNU6-365P, CENPO, AL390195.1, BRD4, MXD4, IFI30, ITFG2-AS1, C19orf25, ACTA2, SEL1L2, NDUFS1, DLG2, DDC, SCUBE1-AS1, HOOK1, LINC02518, LTN1, DISC1, NBR2, LINC02323, ENSG00000223669, LINC02303, EPHA1-AS1, DNPH1, RYR3,
COG7, PABIR2, LDHA, ENSG00000182621, P4HTM, STRN, CISTR, ANXA11, ALDH1A3, NDUFS8, IL17RD, TES, C1orf21-DT, HGS, MEGF10, PLAU, ZNF674, REEP6, ENSG00000259088, DEPP1, SAMM50, ME1, MIR3129, LPAR5, ENSG00000268061,
ENSG00000197943, TACR1, AC090617.3, AL022313.2, RAB5A, FBLN7, IDH3G, BCAN-AS2, ATG4D, CIMAP3, ACVR2B-AS1, AUNIP, ENSG00000279946, LOC100287808, GBA1LP, CYB5R3, AC051619.8, MUC20, TMEM161B-DT, RNA5SP402, NPC2, ENSG00000267022, GGH, TRIM35, ENSG00000271350,
RNVU1-1, RANBP3-DT, DYNC1I1, WDR6, TTYH2, CLIC5, NDUFV2-AS1, LOC124904917, ENSG00000235549, ENSG00000256594, LIN28A, MED31, TRAPPC12, GCC1, AL669970.2, NDP-AS1, LOC105372441, SCG5, SINHCAF, GALE, TXNL4A, C19orf44, ENSG00000244036, ING2, STX3
